PMC5738693-12944 2017 641 MOESM2 ESM.xls-FPP Vs Control-Unnamed 2 MSX2
Homo sapiens, Enrichr library Rummagene transcription factors

Study: PMC5738693
Set type: gene sets mined from supplementary tables of open-access papers
Resource: https://rummagene.com/

Genes (62):
STC1, ISG20, CAV1, S100A3, SH3BGRL3, NEDD8, SERF1B, S100A13, RABAC1, TBCB, HBA1, CYSTM1, H2AC18, SNORC, DRC11, RHOB, PLP2, PPP2R5B, CHCHD5, CDKN1A, TMEM217B, JOSD2, DEPP1, PTRH1, KLF13,
KRT13, PTMS, POLD4, S100A2, PTGES, TMEM217, MAP1LC3A, RAB17, EMP3, TSC22D3, H2AC19, MGST3, INKA1, TMPO, CCN1, SERF1A, CAVIN2, ZNF593, HBA2, COMTD1, CKB, ISG15, S100A11, PIERCE1, NFE2L3,
CD55, MAPK8IP1, LRRC20, CCM2L, ADM, INO80C, CRIP2, CDH10, AAMDC, COX5B, AFAP1L2, CHST4
